medium-chain fatty acyl-CoA hydrolase activity
Escherichia coli K-12, Gene Ontology annotations

Catalysis of the reaction: a medium-chain fatty acyl-CoA + H2O = a medium-chain fatty acid + CoA + H+. A medium-chain fatty acid has an aliphatic tail containing 6 to 12 carbons.

Identifier: GO:0052815
Parent terms: is a fatty acyl-CoA hydrolase activity
Aspect: molecular function
Evidence codes: EXP inferred from experiment; IEA electronic annotation

Genes annotated directly (4):
- tesB (acyl-CoA thioesterase II): enables, IEA
- yigI (acyl-CoA thioesterase YigI): enables, EXP PMID:35876515
- tesA (multifunctional acyl-CoA thioesterase I and protease I and lysophospholipase L1): enables, IEA
- fadM (long-chain acyl-CoA thioesterase FadM): enables, IEA
